Organism: Danio rerio
Source: Gene Ontology annotations
Aspect: biological process
Evidence codes: IBA biological aspect of ancestor; IDA direct assay; IGI genetic interaction; IMP mutant phenotype

Genes annotated directly (4):
- lhx8b: involved in, IBA
- neurog1 (neurogenin 1): acts upstream of or within, IDA PMID:16549779; IMP PMID:16549779 | involved in, IMP PMID:16549779
- otpb (orthopedia homeobox b): acts upstream of or within, IGI with ZFIN:ZDB-GENO-070531-3, ZFIN:ZDB-MRPHLNO-070531-5 PMID:17481897; IGI with ZFIN:ZDB-GENO-070531-3, ZFIN:ZDB-MRPHLNO-070612-8 PMID:17481897
- prox1a (prospero homeobox 1a): acts upstream of or within, IMP PMID:18331627

Further genes annotated to more specific terms (3):
cars2, lgr4, ndnf

GO term: forebrain neuron development
The process whose specific outcome is the progression of a neuron that resides in the forebrain, from its initial commitment to its fate, to the fully functional differentiated cell.
Identifier: GO:0021884
Parent terms: is a central nervous system neuron development; part of forebrain neuron differentiation
Child terms with annotated genes: hypothalamus gonadotrophin-releasing hormone neuron development (3)
